# heterophilic cell-cell adhesion

Organism: Xenopus tropicalis
Source: Gene Ontology annotations
Aspect: biological process
Evidence codes: IBA biological aspect of ancestor; IEA electronic annotation

The attachment of an adhesion molecule in one cell to a nonidentical adhesion molecule in an adjacent cell.

Genes annotated directly (1):
- fat4 (FAT atypical cadherin 4): acts upstream of or within, IEA

Genes annotated directly: involved in, IBA (35):
- amigo1 (adhesion molecule with Ig-like domain 1)
- amigo2 (adhesion molecule with Ig-like domain 2)
- amigo3 (adhesion molecule with Ig-like domain 3)
- ccdc141 (coiled-coil domain containing 141)
- crb2 (crumbs 2, cell polarity complex component)
- dlk1 (delta-like 1 homolog)
- dll1 (delta-like 1)
- dll3 (delta like canonical Notch ligand 3)
- dll4 (delta-like 4)
- dner (delta/notch like EGF repeat containing)
- LOC100493418 (carcinoembryonic antigen-related cell adhesion molecule 8-like)
- LOC100498521 (carcinoembryonic antigen-related cell adhesion molecule 1)
- LOC101731551 (hemicentin-1-like)
- LOC101732140 (carcinoembryonic antigen-related cell adhesion molecule 1)
- LOC101733369 (carcinoembryonic antigen-related cell adhesion molecule 5-like)
- LOC116412101 (carcinoembryonic antigen-related cell adhesion molecule 5-like)
- LOC116412375
- LOC116412429 (carcinoembryonic antigen-related cell adhesion molecule 1-like)
- megf10 (multiple EGF like domains 10)
- megf11 (multiple EGF-like-domains 11)
- megf6 (multiple EGF-like-domains 6)
- nectin1 (nectin cell adhesion molecule 1)
- nectin1l1 (nectin cell adhesion molecule 1 like 1)
- nectin1l2 (nectin cell adhesion molecule 1 like 2 gene 1)
- nectin1l2.2 (nectin cell adhesion molecule 1 like 2 gene 2)
- nectin1l2.3 (nectin cell adhesion molecule 1 like 2 gene 3)
- nectin3 (poliovirus receptor-related 3)
- nectin4 (nectin cell adhesion molecule 4)
- negr1 (neuronal growth regulator 1)
- ntm (neurotrimin)
- opcml (opioid binding protein/cell adhesion molecule-like)
- scarf1 (scavenger receptor class F member 1)
- scarf2 (scavenger receptor class F member 2)
- selp (selectin P)
- sned1 (sushi, nidogen and EGF-like domains 1)

Identifier: GO:0007157
Parent terms: is a cell-cell adhesion
